Organism: Rattus norvegicus
Source: Alliance of Genome Resources disease annotations
Evidence codes: IEA electronic annotation

Associated genes (1):
- Slc25a20 (solute carrier family 25 member 20): implicated via orthology, IEA based on SLC25A20 (Hsa)

Disease: carnitine-acylcarnitine translocase deficiency
A lipid metabolism disorder characterized by impaired long-chain fatty acid ozidation resulting in fasting-induced hypoketotic hypoglycemia, hyperammonemia, elevated creatine kinase and transaminases, dicarboxylic aciduria, very low free carnitine and abnormal acylcarnitine profile with marked elevation of the long-chain acylcarnitines that has material basis in homozygous or compound heterozygous mutation in the SLC25A20 gene on chromosome 3p21.31.
Identifier: DOID:0111585
Synonyms: CACTD; CACT Deficiency; Carnitine-Acylcarnitine Carrier Deficiency; SLC25A20-RELATED CONDITION
Parent terms: is a autosomal recessive disease; is a lipid metabolism disorder
